negative regulation of oxidative stress-induced neuron intrinsic apoptotic signaling pathway
Rattus norvegicus, Gene Ontology annotations

Any process that stops, prevents or reduces the frequency, rate or extent of oxidative stress-induced neuron intrinsic apoptotic signaling pathway.

Identifier: GO:1903377
Synonyms: down regulation of neuron intrinsic apoptotic signaling pathway in response to oxidative stress; down-regulation of neuron intrinsic apoptotic signaling pathway in response to oxidative stress; downregulation of neuron intrinsic apoptotic signaling pathway in response to oxidative stress; negative regulation of neuron intrinsic apoptotic signaling pathway in response to oxidative stress; negative regulation of oxidative stress-induced neuron apoptosis
Parent terms: is a negative regulation of neuron apoptotic process; is a negative regulation of oxidative stress-induced intrinsic apoptotic signaling pathway; is a regulation of oxidative stress-induced neuron intrinsic apoptotic signaling pathway
Regulates: negatively regulates neuron intrinsic apoptotic signaling pathway in response to oxidative stress
Child terms with annotated genes: negative regulation of hydrogen peroxide-induced neuron intrinsic apoptotic signaling pathway (3)
Aspect: biological process
Evidence codes: IEA electronic annotation; IGI genetic interaction; IMP mutant phenotype; ISO sequence orthology; ISS sequence or structural similarity

Genes annotated directly (7):
- Park7 (Parkinsonism associated deglycase): involved in, ISS; ISO
- Fbxo7 (F-box protein 7): acts upstream of, ISO | involved in, ISO
- AABR07001519.1: involved in, IEA
- Prkn (parkin RBR E3 ubiquitin protein ligase): involved in, IGI with Atf4 PMID:23392669; ISS; IEA; ISO
- Fgf2 (fibroblast growth factor 2): involved in, IMP PMID:25426952
- Atf4 (activating transcription factor 4): involved in, IMP (occurs in dopaminergic neuron; occurs in midbrain) PMID:23392669; IEA; ISO
- Cpe (carboxypeptidase E): involved in, IMP PMID:25426952

Genes annotated directly: involved in, IEA; ISO (4):
- Il10 (interleukin 10)
- Nono (non-POU domain containing, octamer-binding)
- Pink1 (PTEN induced kinase 1)
- Wnt1 (Wnt family member 1)

Genes annotated directly: involved in, ISO (4):
Pycr1, Fzd1, Ctnnb1, Hif1a

Further genes annotated to more specific terms (1):
Akt1
